Organism: Homo sapiens
Source: Harmonizome dataset HuBMAP Azimuth Cell Type Annotations
Set type: cell type
Association: gene-cell type associations by differential expression of gene across cell types
Measurement: gene expression by RNA-seq

Genes (9):
CD4, CTLA4, FCRL3, FOXP3, IKZF2, IL2RA, LAIR2, RTKN2, TIGIT

Gene list: Human - PBMC - L2 - Regulatory T
